Organism: Candida parapsilosis CDC317
Source: Gene Ontology annotations
Aspect: cellular component
Evidence codes: IEA electronic annotation

Genes annotated directly (2):
- ARP4 (Arp4p): part of, IEA
- EAF7 (Eaf7p): part of, IEA

GO term: H4/H2A histone acetyltransferase complex
A multisubunit complex that catalyzes the acetylation of histones H4 and H2A.
Identifier: GO:0043189
Synonyms: H4/H2A HAT complex
Parent terms: is a H4 histone acetyltransferase complex
